Set: Contracture of multiple joints
Species: Homo sapiens
Database: Enrichr library DisGeNET
Set type: genes associated with a disease
Resource: https://www.disgenet.org

Genes (10):
DOK7 FLNA LMNA MED12 MUSK MYOD1 NDE1 RAPSN UBA1 ZMPSTE24
